nucleotidase activity
Arabidopsis thaliana, Gene Ontology annotations

Catalysis of the reaction: a nucleotide + H2O = a nucleoside + phosphate.

Identifier: GO:0008252
Parent terms: is a phosphatase activity
Child terms with annotated genes: 5'-nucleotidase activity (6); 3'(2'),5'-bisphosphate nucleotidase activity (6)
Aspect: molecular function
Evidence codes: IEA electronic annotation

Genes annotated directly (2):
- AT1G72880 (Survival protein SurE-like phosphatase/nucleotidase): enables, IEA
- AT4G14930 (Survival protein SurE-like phosphatase/nucleotidase): enables, IEA

Further genes annotated to more specific terms (12):
- AT1G26160 (Metal-dependent phosphohydrolase)
- AT2G23820 (Metal-dependent phosphohydrolase)
- AT2G32150 (Haloacid dehalogenase-like hydrolase (HAD) superfamily protein)
- AT2G38680 (5'-nucleotidase / magnesium ion binding protein)
- AT4G05090 (Inositol monophosphatase family protein)
- AT4G33140 (Haloacid dehalogenase-like hydrolase (HAD) superfamily protein)
- AT5G09290 (Inositol monophosphatase family protein)
- AT5G48960 (HAD-superfamily hydrolase, subfamily IG, 5'-nucleotidase)
- AT5G63990 (Inositol monophosphatase family protein)
- HL (HAL2-like protein)
- SAL1 (SAL1 phosphatase-like protein)
- SAL2 (Inositol monophosphatase family protein)
